negative regulation of defense response to virus (GO:0050687)
Homo sapiens, miEAA, GO Annotations indirect mature

microRNAs (232):
hsa-miR-5697 hsa-miR-20a-5p hsa-miR-633 hsa-miR-384 hsa-miR-3681-5p hsa-miR-218-5p hsa-miR-195-5p hsa-miR-6872-3p hsa-miR-4703-5p hsa-miR-8064 hsa-miR-939-3p hsa-miR-3928-3p hsa-miR-17-5p hsa-miR-372-5p hsa-miR-4451 hsa-miR-4738-3p hsa-miR-455-3p hsa-miR-548ah-5p hsa-miR-324-3p hsa-miR-423-3p hsa-miR-371b-5p hsa-miR-582-5p hsa-miR-128-3p hsa-miR-185-5p hsa-miR-125b-5p
hsa-miR-3184-5p hsa-miR-186-5p hsa-miR-10b-5p hsa-miR-98-5p hsa-miR-490-3p hsa-miR-508-5p hsa-miR-1247-3p hsa-miR-371a-5p hsa-miR-373-5p hsa-miR-1285-3p hsa-miR-8068 hsa-miR-483-3p hsa-miR-24-3p hsa-miR-192-5p hsa-miR-5688 hsa-miR-27b-3p hsa-miR-423-5p hsa-miR-6807-5p hsa-miR-4672 hsa-miR-103a-3p hsa-miR-5693 hsa-miR-6799-5p hsa-miR-551b-5p hsa-miR-7151-5p hsa-miR-320a-3p
hsa-miR-6860 hsa-miR-7703 hsa-miR-3605-5p hsa-let-7e-5p hsa-miR-6499-3p hsa-let-7c-5p hsa-miR-25-3p hsa-miR-92a-3p hsa-miR-935 hsa-miR-378a-5p hsa-miR-19a-3p hsa-miR-6514-3p hsa-miR-302c-5p hsa-miR-4781-3p hsa-miR-4644 hsa-miR-30d-5p hsa-let-7b-5p hsa-miR-3123 hsa-miR-100-5p hsa-miR-1910-3p hsa-miR-8087 hsa-miR-517c-3p hsa-miR-3681-3p hsa-miR-5739 hsa-miR-548k
hsa-miR-4743-5p hsa-miR-4797-5p hsa-miR-143-5p hsa-miR-324-5p hsa-miR-495-3p hsa-miR-215-5p hsa-let-7f-5p hsa-miR-485-5p hsa-miR-6734-5p hsa-miR-200b-5p hsa-miR-8054 hsa-miR-7-2-3p hsa-miR-142-5p hsa-let-7i-5p hsa-miR-526b-3p hsa-miR-16-5p hsa-miR-6831-5p hsa-miR-595 hsa-miR-107 hsa-miR-200b-3p hsa-miR-1277-5p hsa-miR-6847-3p hsa-miR-6738-5p hsa-miR-9-5p hsa-miR-132-3p
hsa-miR-550b-2-5p hsa-miR-214-5p hsa-miR-1298-5p hsa-miR-224-3p hsa-miR-3613-3p hsa-miR-1228-3p hsa-miR-877-3p hsa-miR-548n hsa-miR-7-1-3p hsa-miR-4649-5p hsa-miR-2355-3p hsa-miR-6849-5p hsa-miR-212-3p hsa-miR-15b-5p hsa-miR-4784 hsa-miR-3175 hsa-miR-6504-3p hsa-miR-377-5p hsa-miR-3927-3p hsa-miR-205-5p hsa-miR-3682-3p hsa-miR-543 hsa-miR-4689 hsa-miR-1264 hsa-miR-3158-5p
hsa-miR-7856-5p hsa-miR-5581-3p hsa-miR-101-3p hsa-let-7a-5p hsa-miR-6811-3p hsa-miR-6086 hsa-miR-3942-5p hsa-miR-6731-5p hsa-miR-6768-5p hsa-miR-4500 hsa-miR-6729-5p hsa-miR-193a-3p hsa-miR-20b-5p hsa-miR-615-3p hsa-miR-1914-3p hsa-miR-1255a hsa-miR-3184-3p hsa-miR-1205 hsa-miR-30e-5p hsa-miR-661 hsa-miR-19b-3p hsa-miR-4458 hsa-miR-519b-3p hsa-miR-3187-5p hsa-miR-222-3p
hsa-miR-196a-3p hsa-miR-6776-5p hsa-miR-181a-5p hsa-miR-193b-3p hsa-miR-106b-5p hsa-miR-4684-3p hsa-miR-301a-3p hsa-miR-8485 hsa-miR-375-3p hsa-miR-216a-3p hsa-miR-320e hsa-miR-362-3p hsa-miR-190a-3p hsa-miR-30a-3p hsa-miR-5011-5p hsa-miR-4330 hsa-miR-616-5p hsa-miR-3927-5p hsa-miR-612 hsa-miR-5196-3p hsa-miR-5189-5p hsa-miR-22-3p hsa-miR-3609 hsa-miR-27a-3p hsa-miR-766-5p
hsa-miR-484 hsa-miR-499a-5p hsa-let-7g-5p hsa-miR-6510-5p hsa-miR-7977 hsa-miR-15a-5p hsa-miR-93-3p hsa-miR-6796-3p hsa-miR-6849-3p hsa-miR-548ao-3p hsa-miR-5580-3p hsa-miR-885-5p hsa-miR-1255b-5p hsa-miR-5194 hsa-miR-3685 hsa-let-7d-5p hsa-miR-106a-3p hsa-miR-3143 hsa-miR-30b-5p hsa-miR-501-5p hsa-miR-548av-5p hsa-miR-4306 hsa-miR-106a-5p hsa-miR-329-3p hsa-miR-17-3p
hsa-miR-6511a-5p hsa-miR-4432 hsa-miR-30c-5p hsa-miR-6720-5p hsa-miR-4793-3p hsa-miR-519d-3p hsa-miR-4486 hsa-miR-4787-3p hsa-miR-766-3p hsa-miR-8085 hsa-miR-6858-5p hsa-miR-4793-5p hsa-miR-802 hsa-miR-23b-3p hsa-miR-93-5p hsa-miR-4284 hsa-miR-6744-5p hsa-miR-3150b-3p hsa-miR-519a-3p hsa-miR-1827 hsa-miR-1184 hsa-miR-1252-5p hsa-miR-299-5p hsa-miR-6512-3p hsa-miR-5590-3p
hsa-miR-4796-3p hsa-miR-1227-3p hsa-miR-3691-5p hsa-miR-34a-5p hsa-miR-541-5p hsa-miR-127-5p hsa-miR-4709-5p
